SP140 (SP140 nuclear body protein) (part 3 of 3)
Homo sapiens, TFLink, small- and large-scale evidence

Targets, continued:
AFAP1L2, KBTBD3, CXXC4, TIPE3, STXBP5L, POLE4, CCDC60, ETV5, NKIRAS1, SERTAD4, PELI1, UBE4B, BMAL1, CDC42EP3, FAM13A, CSRP2, BATF3, DDAH1, PRIM1, WNT4, NPHP4, ABLIM3, CSMD1, PIP4P1, FASTK,
FAM168B, REL, LRATD2, MAP4K5, POLR3GL, EPS8L1, H4C1, KRTAP10-4, ERAP1, R3HDML, SCAMP4, HMGXB3, CSGALNACT1, C11orf24, CFAP68, SLC5A5, NCSTN, DENND1A, TXNDC11, ZNF841, SSRP1, SCUBE1, CCDC159, CHST3, USP24,
CASK, DCAF12, GALNT6, NSMCE1, ASB12, RPS6KA2, SLC9A1, IL36RN, ZNF618, POP4, VSX1, PRX, STX17, KCNJ8, SLC39A13, GLRX2, DLL3, FANCM, FAU, USP11, ARL16, LSM4, RDH12, ZNF408, STRADA,
TMEM219, KLF14, SPACA9, TRIML2, THOC2, SEMA6A, FERMT1, PXDN, APBA3, RPS8, ZDHHC19, RNASET2, CFAP251, WAS, ANGEL1, NFU1, CSNK1G2, CDKN1A, SV2A, KBTBD2, TREML1, IGLV4-60, PIGV, ZBTB32, ZFP42,
PDCD11, TMEM256, CISD2, CLDN1, XPO6, INTS12, RIN2, TAF15, SPAG8, DUSP18, NUDT4, CNGB1, HOXB6, ZNF816, QNG1, MBP, SLC43A3, KIF13A, AEBP2, ODF2L, MCM3AP, KEL, RDH13, TFPI2, GNPDA2,
UBL4A, LRRCC1, MTERF4, H1-1, DNAH14, TXNDC9, HSD17B4, AP4B1, SLC45A1, NRN1L, PABPC5, KRTAP12-3, L3MBTL4, URB1, ZNF23, SIRT1, GLG1, ACVR1B, FNBP1L, SLC18B1, GRIA2, SIRAL2, ATP6V1B1, HAS1, TCF20,
ATG9A, INTS6L, TNFSF14, SLC27A6, NEIL3, CERKL, CIB4, EIF1AD, THOC5, UQCR10, CMBL, TNFRSF13B, CRBN, PLSCR4, TNFRSF10C, LHPP, DPH3, PPHLN1, PFDN4, CYP26B1, SLC15A3, TBX4, MSMP, ZNF232, TSPYL2,
MIDEAS, SARS2, THAP4, CRCP, DGUOK, CHEK2, GRK3, PCNP, VENTX, NIPAL1, KRT2, PCDH1, ATP6V1A, RAB27A, LRBA, TMEM95, PNLIPRP2, CNOT7, GSC2, BRINP3, ZNF570, TSHZ1, MYH1, EPB41L4A, MYLK3,
GPR61, ERC2, TNNT1, GJD2, CSTF2, TREML2, PUM1, BANP, SAMD14, GSX2, SYT3, SPON2, KRT76, DIO2, SMAD2, ZNF18, MISP3, GHRL, SYCP2L, MDS2, LRRC46, TMEM271, STMP1, SCNM1, TNP1,
GIPC1, VCF2, C19orf53, ZSWIM2, TMEM260, NOTUM, UMPS, PLSCR2, TPBGL, BEX3, GTF2F1, SERINC4, LIMK1, TEP1, RUNX3, CHRD, DERL1, LEFTY1, PRF1, NSL1, NEK3, CCL11, TRBJ1-1, ARV1, GTF3A,
CCDC169, IFT54, ATG4D, PTPRN, TTC39C, SRPRB, JRK, SPACA3, TRIOBP, CREB3L1, FTCDNL1, CUL2, SERPINF1, GPRC5B, SFXN5, FNTB, CHD6, RNF123, TOB2, IKZF3, RNF145, TBC1D31, NT5C2, PAM16, USP4,
ALPK2, GAREM1, PPP2R2D, ZNF304, THUMPD3, IGLJ4, DHFR2, CCNB1, SPMIP8, CDC50A, SEC14L6, ATMIN, KDM3B, CEP295NL, HINFP, COL22A1, SEC24B, C6orf58, ADCY7, LMF1, SGO1, FUZ, RPGRIP1L, CMIP, NHERF2,
BCKDK, GPATCH2L, TGM1, SLC29A3, KIAA0040, DUS3L, ALDH18A1, CHKA, MRPL51, MCRS1, ESPN, AKAP9, ZNF709, PKIA, PPCDC, VRK3, OCSTAMP, TSTD3P, GPRASP2, GTF3C2, ZMYM6, LRRC41, CAAP1, SLC36A2, ZDHHC2,
CIROZ, TBC1D13, ZNF746, CYRIA, PDHA2, MYO10, MYLK2, STOML1, DLGAP2, SART3, MAST3, MAP7D3, TMTC3, VMA12, CGNL1, DNAJC2, HTR7, CERS4, PRM1, MAOB, TIPRL, PTMA, VWA5B2, TRABD, PIK3C2B,
TBC1D10C, RWDD4, SHQ1, GOSR2, C4orf36, AEN, CD19, PDE6G, TRBJ2-5, ACO2, ATF5, NAPA, SEC61G, PDE4A, KLC2, MRPL21, PRSS27, UBXN8, KMT2B, FBN3, SLC36A4, GALK1, BBS5, IGF2BP1, SPDYC,
SLC25A3, NOM1, ACAA1, TRIM59, SHMT2, HEPACAM, ARAP1, ST7, TNFRSF10B, ZNF780A, GNG11, DERA, H3C1, TTC19, SERINC1, ZNF675, USP12, RNF182, SSPOP, STK36, CNPPD1, CD63, GGA3, AACS, STAT5A,
NUBPL, RAB23, PPM1F, ABCD1, CCDC186, SPIDR, AXL, ZNF133, SLC2A6, ZNF142, IRGC, OCIAD1, AGRN, PLD1, ZNF276, EMC8, ANKRD2, SEC14L3, FAM9A, SMAD4, PAIP2, PELI2, ZSCAN9, SLAMF8, NAV1,
GALK2, ACTR2, TBC1D9B, LMF2, ACTR1B, TNC, EPN3, PHYH, NGF, SHISA4, ST8SIA6, FAM117B, HSCB, ZNF540, SAXO4, RAB6A, NCBP3, RGS19, NKAPD1, DYNC2I2, PPP1R7, NUDT3, PRR4, MTSS1, ALDH9A1,
MYOM3, TTC28, ABCB4, TOP1MT, NAGK, DNAI2, CCDC57, MBD4, CELF2, BEST2, AHCYL1, MFSD2B, MFAP4, JPH3, SYT17, MTLN, RPL10A, SLCO4A1, CTSO, TIMELESS, PHYHIP, DIAPH2, KCNH3, EMC3, CLCN6,
DNTT, ZBTB38, CHRNA1, G3BP1, TACR2, ANO5, RPL7L1, NFATC1, PPARA, TEKT1, GLIS3, PLPP4, TEX29, EIF2B3, GDPD5, TMEM255A, ENDOV, NHSL2, DHX32, SH2D6, PDCD6, UCP2, AP1M2, SEL1L2, LHFPL4,
ITGAX, ASB13, KCNK10, EML6, DZIP1L, DENND5A, DPM1, ASDURF, SPAAR, FAM3A, MMP7, H2BC15, TNRC6B, FBXO30, MITD1, C3, ZC2HC1C, CC2D1B, PPID, ATAD3B, ANO1, GRPEL2, RO60, RPL29, GPR137,
PMS1, ZNF536, GIGYF1, TMEM200C, SEZ6, PNMT, PGGHG, RYR3, MLF2, TMEM62, HECTD2, KRT73, MASP2, NKAIN2, EFTUD2, HGS, OPLAH, FLT1, GPRIN3, NUP133, UEVLD, MDN1, GNA15, TMEM98, CD177,
GRM6, PDLIM4, HOATZ, CATSPERT, CATSPERD, DNMT3A, ALG3, SPG21, GCNT1, KSR2, PTCD3, SIPA1L3, RPL13A, DNASE1, CDC123, MAP2K4, PCOLCE2, PDE2A, NPDC1, FIP1L1, ZNF619, TBK1, REDIC1, SHKBP1, RIPK1,
TPM2, SRRD, PRDM2, C4orf33, PPAN, THTPA, C17orf75, WSCD2, RRP8, TNRC6A, BNIP2, POMGNT2, STK24, LYPD3, MS4A18, WDR7, SERINC5, ZNF239, NUCB1, GLYR1, ZNF236, SLC22A8, ZNF662, DNAJC10, PPFIA1,
CELF1, CYBC1, RALY, OSBPL2, SZRD1, ABCC5, PHF21A, PTPN18, FRZB, NXT2, YJU2B, SCG2, GAB1, SNAP47, RIPOR2, WDR43, DEPDC5, CYFIP2, NKAIN4, FUNDC1, RNF32, KIFBP, NOVA1, ADGRA3, CCDC200,
BUD23, NDUFB8, RAB4A, C19orf12, CSNK1G3, SAMD8, SLC15A4, ZNF442, MVK, METTL16, CTNNA1, ITGB3BP, ORC1, C16orf96, RHEBL1, ANTXRL, CFAP70, USP20, STAM, LZIC, IGFBP2, TMEM182, TMC4, PRDM11, CD3G,
NRSN2, SPNS3, HAT1, AP1B1, ZRANB3, SOHLH2, GDA, POR, C8orf44, NLRP5, STOX2, PPFIBP2, ARHGEF15, CENATAC, PDZK1IP1, GLI2, PHGDH, CFAP161, HDIP1, INSC, GASK1B, EIF4ENIF1, SRFBP1, ZMYM3, DESI2,
GALNT13, SENP2, F2, CPQ, BRPF1, DERL3, HTATIP2, RASGEF1B, CKAP5, ZNF792, CYS1, KLK4, MYO5B, OPN1LW, PCDHGC3, CCDC150, FLT3, TNNT3, ZIC2, PSMA2, SHOX2, KIF6, SIGLEC9, ZNF573, RNF222,
CBL, SOCS4, GK2, EIF4G1, ZNF524, ITGBL1, PRRT2, RAB11FIP4, SYTL4, SHOC2, TAFA2, MMADHC, MED25, B4GALNT1, PES1, SHISAL2B, SEMA3B, INTS5, MAPK4, TMOD3, NREP, GGT1, DFFA, TRPV5, DHDH,
OAS3, SV2B, LGALS3, MLH1, AADAT, GTF2F2, NKAIN3, DENND2B, MRPL41, BICDL1, GSTM1, DTX1, IST1, ERCC8, DHX30, SMPD2, TBX5, PCSK4, EFEMP1, ATPAF1, DOCK9, HOOK1, MT1X, DNM2, C10orf53,
BTBD16, CHD5, ARHGAP35, PLA2G4E, ZBTB7B, SIT1, DHRS12, FOXK2, POGLUT1, UXS1, SLC6A12, AGPAT3, GDPD2, C1QTNF2, ZNF668, CIC, ARHGAP8, RNF144B, GCKR, C1QBP, FBXL18, H1-10, TULP4, ANP32B, DACT3,
MEST, PLCZ1, SCN2B, DNAJC22, CCT8, CALM1, ALKBH4, CEACAM16, ZNF260, AFF1, CDC23, TC2N, CTBS, ZNF544, SLC26A8, DNAH6, SVIL, NME2, ILF3, CDH1, MAF, PTPRU, CYP4F3, EEF1E1, GABARAP,
TCEANC2, LMO7, FNDC5, CCDC178, MAPK14, SRSF5, ZNF566, KCNJ10, DEDD2, MARCHF8, ZNF610, AP3S2, ANKLE2, MBD2, PSMC2, CYB5D2, TRPS1, MRPL14, TFDP3, CXCL3, SYNRG, PPFIA3, PEX13, PTCH1, CPLANE1,
GOSR1, NPLOC4, SLC6A13, SSBP3, GCK, SLC2A14, TAL1, OLFML2A, RAB20, ETFDH, RRAS2, MYL6B, MINDY4B, MDP1, CCDC82, PRR11, FIZ1, TLCD4, SHANK2, DDX54, MGMT, TMC1, EHD1, SPINK2, LRRC37B,
NACA, STXBP5, ZNF177, RNMT, CPLANE2, GAS2, SMG6, ACTR8, ZBTB34, PLAU, VWCE, ERO1B, USP13, ZCCHC2, LETMD1, SIRT7, PIF1, TMEM225B, RERG, KCNG1, PNPLA6, CLCN2, LYSMD4, CCDC33, RGS5,
TMEM121, ZNF704, MTCP1, TP53, CYP2J2, TRPV4, ZSWIM8, SLC38A3, ITGB1BP1, RBM20, HDGFL3, SMIM22, KCTD10, TSPAN2, SPATA1, ZNF507, ADD2, APC, SIX3, ZNF462, DOCK6, CACNB1, CRISPLD2, PRKCH, BMP2K,
NOX4, FHIP1A, RYR2, CFAP58, ZNF780B, TK2, PPP3R1, CTNNBIP1, NTF3, SIRT2, IGFBP7, NFRKB, SNORC, C1orf159, TFAP4, TLCD1, IZUMO2, CHMP4B, ABCB6, ATP5MC1, PPP1R37, TMEM218, NEDD4L, DOCK11, ANAPC15,
ZNF394, KRTAP10-6, CEP295, DNAJC27, TTC34, DNAJC13, NHS, EBP, SDSL, PLEKHA7, GJA3, DEPDC4, ABAT, C2orf92, EEF1E1-BLOC1S5, ZNF667, SYNPO2, PSMD5, SYT4, PACRGL, NOS1AP, ZNF283, SLIT3, PCGF2, CRYBA2,
RAP1GAP, CCDC9B, NDUFV2, GNAQ, DERPC, KRTAP10-1, BTG1, SREBF1, SLC35F4, TCL1B, SCYL2, PTCD1, LRRC4C, PROS1, GPSM2, MRPL48, SPAG16, UBE2E3, MOB3A, FABP5, HPSE2, MARCHF1, TTC14, PDZD4, SPG7,
PRSS8, FAM219B, MYOC, ACOX2, MAP3K14, DUSP22, ARG2, TAX1BP1, KANK1, ELSPBP1, DPEP1, FUT9, KCNAB1, LAS1L, ZFP37, DNAJB6, MDH2, TMEM70, CCDC42, RIC8A, AMPD3, RPL5, VSTM1, ANKRD53, RASL12,
COQ4, ZNF614, CCM2, NCR3LG1, ZBTB45, ANKDD1A, IFT172, DRC3, CLPB, CFAP221, MAD1L1, NPSR1, DHRS4L2, NHLH1, ABHD12B, MLXIPL, ANAPC5, HSPA4L, ZNF512B, TNK2, CACNA1A, AAAS, LRRC47, DMBX1, MAEL,
KATNIP, ISCA1, DZIP1, ATP5IF1, XKR7, XKR9, COX17, ALKBH6, LAMB2, SLC45A2, SHISA9, TAFA5, VSTM2A, RSPO2, FN3KRP, AGAP2, PLEKHD1, COG8, SAMD3, CDH8, WDR26, GNG3, VILL, TMEM196, MBOAT1,
TMEM178A, CSRP1, ZNF33A, ANAPC16, PRKCB, USP30, MRPL16, COL14A1, DNA2, MEAF6, FLRT2, BDKRB1, ACACB, DTX3, FANCC, GABARAPL1, USP31, TLCD3A, PIPOX, HOMER3, SSR4, ZDBF2, ERCC2, MANF, SKAP1,
VRK2, PCDH19, UBL5, ZBED8, DGCR2, MAGI3, DAPK1, ACAD9, PVR, TDRD9, DAP, SCUBE3, C1QTNF12, MED17, SIDT1, ZNF470, EIF4E1B, PRTG, DNAH17, SH2D3A, BMI1, RBPJL, S100B, RP1, EXOC3L2,
RPL19, DDX52, C12orf60, PLEKHA1, RNF181, SMAD9, DRD2, FBXO8, TYK2, HECTD3, PREX1, NHSL1, SHARPIN, CPEB1, POLD3, TLCD5, SDK1, VTI1A, LMO4, FBLN7, BARX1, PSMD8, TNPO3, PRR15, GALNT12,
RSKR, DDX39A, SLC25A20, MAPK8IP2, CHMP2B, EOLA2, DIS3L, TM7SF2, TAOK1, KATNB1, PHF20L1, BLVRA, HDGF, FER1L5, RNF215, KRCC1, PLCB4, GAST, CDK17, CD160, DAAM1, ENOSF1, WDFY3, NLGN4X, KTN1,
SDHAF3, YWHAB, SLC17A9, CPSF1, ALKBH2, STK11, RIPOR3, AJM1, CACNA1C, ARMC12, CEACAM20, XRCC4, AKNAD1, GIT2, RTL5, PRSS48, UAP1, ESS2, ORC5, BRD3, SMC2, HOXB2, HRK, CLPTM1, NISCH,
PBK, KIF12, ZFP62, CRABP2, FGB, ZNF197, P4HA2, HMX2, TOX2, CPNE4, C1orf226, TJP1, LRRC52, GPX1, IRF9, DCLK3, PGAM1, SPR, KLRG1, MTMR2, FRRS1L, MAPKBP1, ZBED4, NCAPD3, SNX6,
D2HGDH, TNIP2, CENPE, TCEAL4, TMEM184B, FAIM2, MORC2, NCBP2AS2, NCF4, KMT5B, KRTAP10-12, STX8, TOMM5, PRR27, C1orf216, NUDT18, FRMD3, PHACTR3, LIPC, OPN3, NSG2, HMBS, RPS12, DNAJC5, DNAL1,
BRD9, WWTR1, FAM120A, POLDIP2, APC2, BMPR1B, RNF38, SLC7A3, POLR2E, CRYM, SLC17A3, ASAP3, KRABD3, KDM7A, GTPBP2, OSTC, DOCK2, SPOCK1, DCDC2B, STC1, SYNE2, PCDHGB2, ANKMY1, SPINDOC, CCDC102B,
NKAPL, PLCD3, GAK, OSER1, AR, HECW1, PCDHGA8, TMC7, TPST2, WTIP, GLYATL1, PCK2, NSUN4, SH3RF2, DPF3, TMEM130, TMLHE, CFAP90, ARHGAP21, FBXW8, ZMYND11, CR2, RCE1, FIS1, CRYGN,
LRRTM1, TMEM120A, GAS7, NCOA4, GORAB, TRMT1L, FSTL5, NRROS, P2RX2, TUBA1C, HMGN5, SCN7A, EVA1C, MEIS1, P3H2, TPO, EXOC5, ZNF784, RETREG2, WIZ, FFAR2, WDR3, VWA3B, KRAS, DCAF4,
HIP1R, RNF183, KCNA7, CACNA1S, FAM229B, BMP4, RTN1, ABCC8, GPR143, STC2, EHMT1, RPAP2, TSPAN31, APOC4, GPN1, CEP55, MAPK8IP3, DPY19L4, TTLL6, WASF2, TNN, DPH7, GFRA2, C2CD2L, TINCR,
CDC25B, ADGRG1, ATP6V1C2, FXYD1, NSG1, ESRRB, SAMD4A, SLC25A19, RPE, KCNK3, ARPIN-AP3S2, FOLR1, GOLGA1, ANLN, NBPF3, CHODL, GMPR2, MMRN2, C1RL, TIMP3, SAXO1, ABCB10, RCN1, PRR14, HEY2,
WFDC12, SLC38A1, RC3H2, PRMT8, DEF8, LAPTM4A, HNF4A, RGMB, DONSON, INSL6, MAU2, UNKL, PHLDB2, SUFU, ERCC6L2, PUS10, COPB1, LSM3, USP15, ZPBP2, MTMR9, MATCAP2, TPCN2, NPM2, ZFHX3,
DIP2C, PIAS1, RAB2A, TFDP2, PMPCB, TMEM87A, RTL8C, HOXB5, RPL15, TPM1, VSNL1, REXO2, ATP6AP1, SPTLC1, SHROOM3, LRP4, CHCT1, DDX50, GOLGA8A, HAO2, NCBP2, ZBTB8B, ZNF16, PGCKA1, INSRR,
RAB12, WHAMM, DPP6, MRPS16, GTF2A1, ZC3H4, CSF1R, AGO2, COMMD8, IRF2BP2, NCAPG2, TMPRSS3, MORN3, CLPS, TTC16, MAPK11, DNAJC16, SMCR8, DCLRE1A, NAGPA, CEBPB, PTCHD3, ERN2, MRM2, PCDHGA7,
PLEKHG3, WDR91, MAP2K2, DYNLT2, THBS4, AKT3, PTGER1, TRAM1L1, MPP1, TAFAZZIN, SLC27A1, CLEC20A, EHBP1, BMP8A, TCTN1, F2R, EIF2AK4, EXT1, VSIR, LRRC72, ZNF678, HOXA3, MAG, ABHD6, STX4,
VPS13D, RAB21, H2BC26, CD59, SCIN, POU6F1, IMPDH1, PIGO, ZBBX, BORA, SQSTM1, CXCL6, PCMT1, ELP1, TBC1D2B, NIPAL4, KLHDC8A, SPC25, PCBP3, NFYC, PRAG1, DLK2, SFMBT1, CARD10, DYNC1LI1,
ASNS, GJB6, VAT1, HAPSTR1, CHSY3, SGSH, LOXL4, CD247, CIB3, CNOT4, SET, PAK6, STK31, LHX1, IFRD2, G3BP2, MVB12A, C4orf46, FAM180A, SREK1IP1, PLEKHB1, NUDCD2, PRSS46P, TMEM269, SDCBP2,
CZIB, BLNK, STK38L, S100A13, NSMF, TRAPPC12, IL7, ORC2, MROH2A, IRAG1, JOSD1, NECAB3, ANKS1B, NECTIN1, SECISBP2, TEX36, RBM46, ADAMTS17, NXNL2, NMU, C1GALT1C1L, TRIM32, KCNQ5, CABLES1, PASK,
LDLR, NCAN, TRIM54, MICAL2, UBE2E2, CCKAR, SNAPC4, OXGR1, KRABD2, SCGB2B2, ZBTB49, CHRNB4, SLC13A3, LLGL2, ASCC2, NPEPL1, NOL10, PRDM12, SPATA6, CFAP44, NGFR, MIDN, C8orf76, FXN, OSBPL8,
SLITRK2, NECTIN2, KPNA4, RPL10, CAPS2, KDM4A, ZMAT5, RXYLT1, SERPINE2, GRINA, ENTR1, ZNF397, SHE, COPS3, DAD1, SOCS6, TMED10, SLC39A11, CERS6, MPV17, SRL, PRPF40B, ARF1, PPM1H, GLE1,
SH3BP2, SLC12A5, MTIF3, LOC400499, NOB1, MRRF, ZKSCAN1, ZNF207, BBX, NLK, ZNF691, ASB1, MAP1B, ERC1, RWDD1, TRIM4, ADAM9, NRG3, CCNP, DOCK8, MTUS2, NEO1, POLR2A, CXCR4, STIP1,
BEST3, ABCC12, CCDC91, FABP3, TMEM200A, PRMT5, WWC1, PRR7, SNX16, ATP5F1B, DDX17, COX6B1, LPO, ZBED11, ARHGEF25, XBP1, QRSL1, DRAP1, PRKAG2, LCN8, ZNF799, IRF5, PFKL, FIGNL1, MATN2,
KRT85, BTRC, NUP37, MRPL1, DAPK2, LRRC20, BPTF, RPS29, CTSL, DNAJA1, XK, SERTAD3, ADCYAP1R1, CDHR4, CBFB, OGFOD1, PITX1, PTHLH, SSUH2, BSG, STAT5B, FNDC3B, SEMA6D, HPN, HPX,
NFKB1, AKIRIN2, UCHL3, RESP18, GLRA3, VRTN, ATXN2L, RNF10, PDPN, TTPAL, PKHD1L1, SPMIP6, TMX2, SPMIP1, GFRA4, DPP10, MTFMT, COBL, KCTD14, GALNT15, ELL2, CCDC112, GTPBP3, LPAR1, UBC,
SLCO1B3, KDM4D, UTF1, ZNF98, FHL2, SLC48A1, CDAN1, ZNF365, COMP, ANTXR2, PRR5L, GRB2, PAH, ATAD2, IMPDH2, DCAF5, MYC, ZNF771, GEM, AZI2, NODAL, EID1, RNPEP, IL15, INSR,
WARS1, PIP5K1C, SLC41A1, POPDC1, SBF2, HS6ST3, NEU2, USP10, DDX49, MAGEE1, MTMR11, TTF2, PSMB5, IGLV3-16, GAD2, ENKUR, PPP2R1B, SETD4, PDE1B, STYXL2, SLC13A5, CRYBB2, CAPN5, NTSR1, PLAUR,
RCHY1, ZNF611, XXYLT1, NAPG, ADAM10, TMEM185A, SLC19A1, ST3GAL3, GCFC2, FRMPD1, COLEC12, COL1A2, PRAC2, TICAM2, DGKQ, AOC1, NXF1, TMEM106C, KLHL7, RTN4R, CHN1, CCT4, ANKMY2, PPP1R36, GALNT4,
TMCC1, CCN3, SNX25, CIAO1, WDR45, SCARA3, BICDL2, LRRC57, SEL1L, RGS3, DRD5, PPM1E, PITPNA, IWS1, ASB16, ZMYND19, MAGI2, CMC1, YKT6, RPS3, SEC22C, MYO16, RPS23, THEM5, PPM1G,
DCBLD1, FIBCD1, KLHL17, SST, PRELID3B, EFCAB6, LSAMP, SELENOI, GJB5, EDC3, CCT2, MYH7, COX6B2, TIPE1, RNF157, NEK9, FAM187B, RUFY1, EWSR1, ENO4, PLPP1, TIMP2, CCDC138, ZNF10, ADGRE3,
TFEB, WASL, IQCK, CAPN3, MRPS7, ACTL8, TEAD2, DNAAF11, PON3, MSH2, BICRA, PASD1, NMNAT2, LINC02898, UGCG, ST6GAL2, LRIT1, PYGL, RAB11FIP2, GGA1, EGLN3, EEIG1, SEPTIN4, ID4, PLPBP,
PODNL1, ALG1, ELAPOR2, LRIG2, MTA2, TTL, SLC22A7, KDM5A, METAP2, ASAH2B, USP16, RAB37, CD226, PRDM10, FES, UBL7, RAMP1, HIGD2A, SENP5, CNTN4, NOLC1, SACM1L, ZFP36, SS18L2, MYBBP1A,
DTWD1, TTI2, OTOG, SLC25A14, HDAC4, GNA11, ZFP36L2, TTC4, PTGR1, NDUFS8, BIN1, APP, HLCS, COL19A1, TRAP1, RPL39L, DHX57, GRSF1, MTR, ANK2, LIN28B, DIP2B, ARHGEF2, MIXL1, DYNC2H1,
ZNF343, MED22, NAP1L2, CCDC77, DNAJC19, NAB1, DNAJC17, TRAPPC9, SORD, IGHD3-9, DDX43, MARF1, GSG1L2, MAGOH, SLCO6A1, CFAP57, ARHGAP4, NLRP6, MND1, FOXP1, CHCHD5, ZNF257, HCN1, ZNF804B, ATOX1,
TPD52, ACADM, MYO3A, CORT, WIPF3, AQP5, KRT5, SLAIN1, FGF14, TRIAP1, GNB4, MRO, OLA1, TRAF3IP3, ASB8, HNRNPUL1, FERRY3, MOGAT2, HCRT, DDOST, SEC62, CTNNA2, RFX2, KIF20A, MT1G,
LTBR, EPHB1, SARAF, SURF6, ARL8B, RAB11A, SPACA6, GRHL2, CRPPA, ETV2, CABYR, GNS, GSS, DIP2A, CBFA2T3, ANP32A, MPRIP, LDLRAP1, P3R3URF-PIK3R3, ASIC1, NRP2, TMEM91, RBL1, ARRDC3, CRTC2,
SDHAF2, EMC9, DNAAF5, FYB2, CORO1C, EFCC1, GRAMD2A, RAD21, ZSCAN12, ATR, CNPY4, NUB1, BCAP31, TRAPPC2B, ETFBKMT, SOX1, ARPC1A, GALNT3, LILRB3, SPIN4, SFTA3, TTBK2, ZNF783, OST4, CD151,
DYNC1H1, EHD3, ANO3, FOXN4, CRYBB3, DDX56, RECQL, PSMG2, ZNF674, AMBRA1, MKX, SGSM3, DPF1, PSD3, DPEP3, TRIM69, JAKMIP3, NTPCR, PCLAF, MED26, ICE2, VCAN, CCDC126, NOX5, MOSPD2,
ALAD, PAX2, RBM19, FBF1, CCDC190, SZT2, ZFP69, SLC5A11, MTRR, OSCAR, MAPK9, PAX5, SNAP25, MAGEA1, GAPDH, CIDEB, PTGFRN, NR4A3, LMNA, KIFAP3, SLC66A1LP, FMC1, CNTNAP1, IDS, GEMIN6,
TOM1L1, SUSD4, GGT7, VPS35L, PPP1R2, LIG4, POMC, MOB4, GTF2IRD1, DHDDS, TSLIG1, PGLYRP4, CYB5R5, JARID2, CERK, MTRF1, ZC3H13, ARPC5L, EXO5, SGIP1, SIRT3, ZSCAN22, GPX4, PEX11G, CPT1C,
POLD2, GUCY1A2, CHIC1, EVA1A, NR1H3, VSIG10, SMIM43, PRPF39, CYTH2, IMMT, FXYD6, FRA10AC1, MRPL52, SERPINE3, TET2, ARHGEF7, SOD3, CPT1A, PAQR3, TEX264, ZNF598, LDHC, TSPAN9, STRN3, SGCA,
LARP4B, TRPC4AP, TOM1L2, NKX6-2, TAB1, LACTB, SPEN, XIRP1, HSPG2, SPTBN1, PLAGL2, FOLH1, RAPGEF3, TEAD4, GTPBP4, DTX3L, DCAF8, FAM135A, MCRIP2, CCDC47, OGG1, FBXO17, MME, KIAA0930, POLD1,
MPO, SYNPR, EXOC3L4, MAMSTR, SESTD1, ESRRG, GLS2, AS3MT, UBE3C, CAPN1, THOC7, DPP3, MEF2D, TTC39A, UPK3A, TMEM18, RBM26, H2AC7, PLA2G5, BRCA2, ACTN1, SFTPC, TFR2, IGDCC3, TEX51,
RB1CC1, RNF139, DNMBP, ZNF213, TEFM, WDR62, COA3, DNAH11, RAET1E, TNIP3, OLFM2, FAM169A, CD40, MAPDA, GP2, PLIN5, PPM1N, CAT, ZFYVE28, CD82, SLC23A1, OVGP1, RAB40C, CLPSL2, HABP2,
TMEM126A, SIN3B, KIF11, MAT2B, MAX, NCOR1, FAM151B, BUD13, KRT79, FOXN3, MRPS33, BAIAP3, RSRC1, SOS2, GAL3ST4, ARMC2, RPS6KA1, THBS1, KIF18A, PMEL, IGLV3-9, TAGLN, PLXNB1, TMPPE, KRTAP12-4,
FBXO46, CATSPER2, CDON, DDX19B, LINC02961, HOXC9, HTR3A, AK9, RHBDD2, SYNPO2L, ENPP1, USH1C, COA6, EPHA7, PSCA, RPL4, ATP6V1G1, SLC5A3, DNAAF10, IL2RB, SNCAIP, METTL21C, TLL1, HOXD10, TRAM2,
ST3GAL2, ANKAR, ABHD12, MROH7, AKAP13, IRS1, SPATA22, PCDHA8, NPAS1, YPEL3, ZNF697, HADHA, DMXL1, PRRC2B, CDC45, GNG5, SYCE2, MACF1, UBE2U, NGEF, PRSS3, SFXN1, DRG2, TMEM45A, ZDHHC22,
GOLM1, MAGEB1, CYP24A1, ENTPD4, WNT10B, GCLM, TMEM64, NBN, BCL6, STRN4, POGK, ATP5PO, ALKBH8, LITAFD, GMNN, ACADVL, TMIE, AFF3, UTS2B, INO80B, XAF1, FNDC4, FAR1, PCSK1N, HPS1,
SLC24A5, MMP14, ZBTB8A, CYP27C1, RABL3, MRTO4, SCG5, FANCI, ROBO2, KLHL31, RBBP8, RNF31, SIGLECL1, CRACD, CEP162, CYP17A1, GPX3, MDH1, SFTPD, SRCIN1, CLEC9A, EXPH5, ZNF664, ZNF211, C2orf68,
ERN1, MICALL1, TARBP2, ATP8B2, FGD3, CACNA2D3, SEC24C, INHBE, LAMA2, CARD14, STK10, IFT27, CHD9, NDUFC2-KCTD14, CAMSAP3, LYPD1, SCAMP3, GTF2B, C17orf58, MAP3K2, NICN1, RNF214, C10orf90, PPP1R3F, MIIP,
CACNA1G, PPP1R9A, ZHX2, PARP15, KLHL3, KHDRBS3, RAPGEFL1, TNRC6C, GPAT3, DHRS7, SMAD6, KTI12, CDK5R1, HILPDA, TRBV9, ETV3, TBCD, UBE2D2, TBC1D7, ZAR1L, IFITM1, KCTD5, VWA8, EPB41L3, CCDC121,
COMTD1, PSMD4, NUDC, TRMT1, NFX1, ALPK3, GALE, TRIM2, CFAP210, ARHGAP32, VEGFC, SRPK3, MCM9, PLAA, MAN2B1, AARD, CEP78, UFSP1, APOE, PRTN3, SLIT2, MTFR2, NDUFA2, LEPR, EFL1,
GET4, OLFML2B, TENM2, JDP2, GFRA3, TST, SMIM35, ELMOD3, DEAF1, TRIO, SPPL2A, MIER1, GET1, URGCP, REXO4, MATN1, PCP4L1, SFT2D1, DDB1, UQCC6, MYL4, ACTR3, HSD11B1L, FEZF1, IPO8,
ZNF106, SMC1A, MYO9A, LDB3, AZU1, FAM193B, RBM15, AMFR, CATSPERG, GANC, LAMP1, NLN, GFOD2, PHGR1, PCK1, FAM78A, ATP6V0A2, SERPINE1, AFG1L, NIP7, TBC1D5, PDE11A, SPATA33, HMG20A, FBXO25,
SHF, PIK3R1, CCK, KRTAP6-1, EDN1, MAGED1, VPS54, ING5, PKNOX1, KAT14, NFS1, ARL2, NOL12, AQR, GPHB5, FN3K, CYP4F12, FCN1, STAG2, TCTA, MAP3K13, CHMP1B, FAM228B, GMFG, MYO7A,
ALDOA, GRAMD1B, TMEM256-PLSCR3, WNT5A, ZNF76, TNFAIP2, PRAC1, TRMT5, GFY, LINGO1, DHRS1, HAAO, PPP1R42, TAF13, SYK, PGBD2, AZIN2, TUT1, TARS3, SEC23A, EPHA5, MYBL1, BCL7B, EVPL, TKFC,
SLC46A3, DNAJC28, VANGL1, STARD5, SIRT6, HAL, THAP6, SLC67A2, MXI1, C1orf87, PPP1R2B, TRH, TNS3, SLC30A3, LYPLAL1, RBPMS, SUOX, RHBG, IARS1, IRF4, TRPV6, GSTO1, CNOT12, TCEA3, IMP4,
HERC2, PCDH7, CD300LG, DCUN1D3, ACOXL, ZNF20, CDC6, ACHE, ADSL, TMEM150A, OR10Q1, SPRED3, KIRREL3, RPUSD4, CCN5, SRSF7, FBXL2, MAPK13, CRYL1, IL10RB, FBXO22, SLC2A4RG, PYDC1, PRAF2, SEC14L1,
UBXN11, WDR59, ADCY3, FYCO1, CA6, PLA2G6, SEPTIN2, MTNR1B, ERMARD, SPOCK2, CNGA3, ECI1, KMT2E, PARP12, MEX3C, ABHD14A, SLC6A4, WDR17, SELENBP1, MYL11, SLC23A3, SOCS3, HUS1, PLD2, ZP3,
YWHAQ, EXOSC3, PRICKLE1, BANK1, PCBP2, ZNF454, TXNL4A, TEX15, TNFRSF11A, ADAMTS2, YLPM1, ZNF747, CCSAP, SRRM4, NTHL1, TJAP1, RBM34, SNPH, SLC6A16, SIKE1, CTXN1, SYS1-DBNDD2, KRT15, HNRNPU, TSPAN15,
FBXO2, ITK, RBM44, SAMD4B, PHF7, SYT1, LHFPL5, PRMT7, INMT-MINDY4, CCDC62, KAZALD1, RIMOC1, SLC38A10, TGIF1, EAPP, NID2, SPATS1, TRPV2, ADAMTS19, IGFBPL1, MRPS6, KCNV1, ADHFE1, GPM6A, DUOX2,
ERBB4, TRAPPC4, PGAP4, TMEM267, PYROXD2, OTUD6B, CAMLG, KRT72, RMND1, KCNH7, ZNF460, SYT10, TDRD15, TREX1, PCSK6, MRPL33, C11orf97, COMT, SEC14L2, MTCL2, AKT2, COPB2, NCOA5, C1QTNF6, KLF4,
ZCCHC4, GALNTL5, TAF1D, SFRP1, POLA2, PATL1, BLOC1S1, FAM3D, HDDC3, JMJD6, CDC20B, NRDE2, ATP6V0A1, TCAIM, NRXN3, ATF3, LDLRAD4, MUC12, PCGF1, STOM, FSCN1, RBM4, NPR2, PDLIM3, SARS1,
BTG4, SIAH1, IL36R, CLTA, LTBP3, TULP3, PLIN3, C3orf22, FBXO39, ACAP1, CAMK2N1, DDIT4L, RBM33, BAG2, ZBED5, NME1, C1orf21, MON1B, MYBPHL, LDB1, HYCC2, KIAA1210, BTBD8, MINDY1, DAW1,
PTPN4, PCDHGA11, CIRBP, ZNF32, CHST15, ZNF773, ADGRF3, HOXB3, PSMA1, MMP17, ZNF713, EIF2S1, FKBP4, NEUROD1, CCND3, RAB26, TMEM17, ZFAND2A, TPM3, ISY1, CLSTN1, SMARCA1, ZNF285, HDGFL2, HSBP1L1,
SLC66A3, IL1R2, FGD2, GTF3C5, ARFIP2, ZNF560, TRNT1, ZNF212, TAF10, WNK4, TTC7B, ZYX, MADCAM1, DNAJC7, MMP16, MCF2, ZNF853, LRRC4, PTP4A2, IL7R, SUN2, FBXW4, ZDHHC3, RB1, SH3TC2,
PEG3, ZNF587B, SLC39A3, CAMSAP2, MXD3, VCPKMT, RGPD8, AP1G1, PLEKHM2, EXO1, ARID1A, YIPF3, XYLT1, RPL23A, CFAP263, RMI1, SMYD5, EMC7, CATSPERZ, RNF207, FBXO43, NCAPD2, CABCOCO1, WDR82, H1-5,
ENTPD6, TMEM60, KIAA1549, TSC22D1, JAM3, DKK3, MFGE8, TSNAX, EHD2, PRKAR1B, NOXO1, BRF2, ALDH7A1, HNF1A, CDC42SE1, ARHGAP19, RHCG, CYTH1, SELENOM, GSTP1, NMT2, REC114, TMEM258, AP1S2, METTL25B,
ITPRIP, CIMIP6, APOA4, AGGF1, CAPN7, SH2D7, SERPING1, ZNF354B, XKR8, TMEM163, CTDP1, UPF1, UNC5C, HSDL2, GRWD1, CLASRP, RTBDN, SPAG1, RPS19, KLHL32, WIPI2, CCT6B, VAMP1, ZBTB11, IGHD3-10,
GPR132, ATG16L1, AGL, EARS2, MDM4, SULT1A2, RTN4, SIGLEC15, ACSS2, NOS2, IRF8, PDIA5, NLRC3, MBD6, GLI1, UBE3A, AKAP7, SLC29A4, OOEP, DHX9, RNF130, ZYG11A, TMC2, KCNG2, MCM4,
RPL22L1, ARRB1, IER2, HOMER2, PRPF19, NUDT15, KDM5D, MT2A, CCNF, ZSWIM7, FKBP5, CHRNA10, CA14, VOPP1, PTOV1, THAP12, INVS, RNLS, FAM89A, STXBP2, HACD3, SPEF1, DNM1L, CMTM2, CHCHD6,
FBXL17, PDHX, LARS1, IBTK, URB2, ECSCR, PRKDC, PACSIN2, NKX6-1, ZNF785, ITGB2, TTN, BHLHE23, LRRC58, IRAK2, TAF7, CSF3R, SYCE3, PABIR1, C2orf42, DNAJC21, SLC8B1, CFAP119, CACNG2, TSC2,
C8orf58, CMTM1, PRICKLE2, PARK7, ATP5PB, CCDC110, SHROOM2, MCC, MRPL50, CEP164, SCGB2A1, SLC35A2, KLHDC4, HIRA, SPINT1, WFDC3, KCNJ4, FKBP9, INPP5F, CCDC183, SNTG1, CENPS-CORT, TSPEAR, SARM1, PODXL,
LDLRAD2, MAL2, WNK2, MYT1L, PTPRD, TLE3, JAG1, MYL9, A3GALT2, CNTNAP4, KRT20, BRMS1, NT5M, SPRED1, NRF1, ZNF552, LCA5L, KIAA1586, FAM9B, LRCOL1, KIF15, PRDX4, DYNC1I2, TBCCD1, TGFB2,
SDC3, ERAL1, CMSS1, DCUN1D5, PLA2G1B, MRGBP, DQX1, FADS2, TMEM117, SLC25A42, TMEM178B, MYO7B, SRSF6, LGALS12, APBB3, DLST, DNAJC1, SLC47A2, IL6ST, AKR1E2, CFAP97D2, GAD1, CROCC, ITGAD, PAX8,
B4GALT5, PRELID2, DIMT1, SLC10A7, CADM1, TLE7, RAPGEF5, DNAI4, NTRK1, CTTNBP2NL, LAMA3, ANKRD49, ZNF790, TMEM216, EGFL7, ST3GAL5, ASCC1, MANEAL, GINS1, NEK1, STPG4, CDKL5, MBOAT2, ZNF879, HHIPL2,
COL28A1, APLF, RAPGEF6, PRR5, ZNF318, LAMTOR1, TSPAN3, SEH1L, DHRS4, RBM22, NMNAT1, TTC33
